Phenotype: female gonad development
Species: Danio rerio
Database: ZFIN single-gene phenotypes, by affected structure or process
Description: The process whose specific outcome is the progression of the female gonad over time, from its formation to the mature structure.
Identifier: GO:0008585
Parent terms: is a gonad development; part of development of primary female sexual characteristics
Child terms with annotated genes: ovarian follicle development (12); ovulation from ovarian follicle (2); ovarian follicle atresia (1)
Aspect: biological process

Genes whose perturbation gives this phenotype (8):
- fshb (follicle stimulating hormone subunit beta): (delayed) fshb<umo1/umo1> (AB) ZDB-PUB-141115-3
- cyp11a1.2 (cytochrome P450 family 11 subfamily A member 1, tandem duplicate 2): (decreased occurrence) cyp11a1.2<ihb317/ihb317> (AB) ZDB-PUB-211222-9
- amh (anti-Mullerian hormone): (process quality) amh<ihb398/ihb398> (AB) ZDB-PUB-170913-7; (process quality) amh<ihb397/ihb397> (AB) ZDB-PUB-170913-7
- brca2 (BRCA2 DNA repair associated): (arrested) brca2<hg5/hg5> ZDB-PUB-101027-46
- star (steroidogenic acute regulatory protein): (process quality) star<ihb350/ihb350> ZDB-PUB-190724-5
- unm_t30421: (arrested) unm_t30421<t30421/t30421> ZDB-PUB-190215-15
- dnd1 (DND microRNA-mediated repression inhibitor 1): (arrested) WT + MO1-dnd1 ZDB-PUB-081022-39; (aplastic growth) WT + MO1-dnd1 ZDB-PUB-081022-39
- foxp3a (forkhead box P3a): (disrupted) foxp3a<ihb419/ihb419> (AB) ZDB-PUB-201215-4

Further genes annotated to more specific terms (14):
ar, bmp15, bmpr2b, dmrt1, egfra, epg5, figla, fshr, gdf9, gh1, pgr, pgrmc1, prmt5, sox3
